GO term: regulation of translational elongation
Species: Macaca mulatta
Database: Gene Ontology annotations
Description: Any process that modulates the frequency, rate, extent or accuracy of translational elongation.
Identifier: GO:0006448
Parent terms: is a regulation of translation
Regulates: regulates translational elongation
Child terms with annotated genes: negative regulation of translational elongation (3); positive regulation of translational elongation (3); regulation of cytoplasmic translational elongation (2); regulation of translational frameshifting (2)
Aspect: biological process
Evidence codes: IEA electronic annotation

Genes annotated directly (2):
- METTL18 (methyltransferase 18, RPL3 N3(tau)-histidine): involved in, IEA
- ALKBH1 (alkB homolog 1, histone H2A dioxygenase): involved in, IEA

Further genes annotated to more specific terms (7):
- SHFL (shiftless antiviral inhibitor of ribosomal frameshifting)
- EIF5A2 (eukaryotic translation initiation factor 5A2)
- SRP9 (signal recognition particle 9)
- USP16 (ubiquitin specific peptidase 16)
- RACK1 (receptor for activated C kinase 1)
- SMYD5 (SMYD family member 5)
- AARS1 (alanyl-tRNA synthetase 1)
